# 6430573F11Rik

Organism: Mus musculus
Source: miEAA, miRTarBase mature

microRNAs (1):
mmu-miR-7b-5p
